# Norman-Roberts syndrome

Organism: Homo sapiens
Source: Alliance of Genome Resources disease annotations
Evidence codes: IAGP association of genotype and phenotype

A lissencephaly that has material basis in homozygous mutation in the gene encoding reelin (RELN) on chromosome 7q22.

Associated genes (1):
- RELN (reelin): implicated, IAGP

Identifier: DOID:0060902
Synonyms: LIS2; lissencephaly 2; lissencephaly 2 (Norman-Roberts type); lissencephaly syndrome, Norman-Roberts type; Norman-Roberts lissencephaly syndrome
Parent terms: is a lissencephaly; is a autosomal recessive disease; is a syndrome
